Organism: Xenopus tropicalis
Source: Gene Ontology annotations
Aspect: molecular function
Evidence codes: IBA biological aspect of ancestor; IEA electronic annotation

Genes annotated directly (1):
- acly: enables, IEA; IBA

GO term: ATP citrate synthase activity
Catalysis of the reaction: acetyl-CoA + ADP + H+ + oxaloacetate + phosphate = ATP + citrate + CoA.
Identifier: GO:0003878
Synonyms: ATP-citrate (pro-S)-lyase activity
Parent terms: is a acyltransferase activity, acyl groups converted into alkyl on transfer
